# galactosamine-6-phosphate isomerase activity

Organism: Escherichia coli K-12
Source: Gene Ontology annotations
Aspect: molecular function
Evidence codes: NAS non-traceable author statement

Catalysis of the reaction: D-galactosamine 6-phosphate + H2O = D-tagatose 6-phosphate + NH4+.

Genes annotated directly (1):
- agaI (putative deaminase AgaI): enables, NAS PMID:10931310

Identifier: GO:0043877
Synonyms: galactosamine-6-phosphate deaminase activity
Parent terms: is a intramolecular oxidoreductase activity, interconverting aldoses and ketoses
